Organism: Xenopus tropicalis
Source: Gene Ontology annotations
Aspect: biological process
Evidence codes: IBA biological aspect of ancestor; IEA electronic annotation

Genes annotated directly (2):
- abat (4-aminobutyrate aminotransferase): involved in, IBA
- aldh5a1 (aldehyde dehydrogenase 5 family member A1): acts upstream of or within, IEA | involved in, IBA

GO term: GABA catabolic process
The chemical reactions and pathways resulting in the breakdown of gamma-aminobutyric acid (GABA).
Identifier: GO:0009450
Synonyms: 4-aminobutanoate catabolic process; 4-aminobutanoate catabolism; 4-aminobutyrate catabolic process; 4-aminobutyrate catabolism; GABA catabolism; gamma-aminobutyric acid breakdown
Parent terms: is a amino acid catabolic process; is a non-proteinogenic amino acid catabolic process
